# pleural fluid

Organism: Homo sapiens
Source: Harmonizome dataset TISSUES Text-mining Tissue Protein Expression Evidence Scores
Set type: tissue
Association: protein-tissue associations from automated text-mining of biomedical literature
Measurement: association by text-mining

Your body produces pleural fluid in small amounts to lubricate the surfaces of the pleura, the thin membrane that lines the chest cavity and surrounds the lungs. (BRENDA Tissue and Enzyme Source Ontology, BTO_0003080)

Genes (923):
HBG2, CASP3, TNF, FCGR1A, ADA, ANXA5, BAX, ABL1, ITGAM, EVPL, JUN, TFRC, BCL2L1, ICAM1, IL2, IFNA1, CASP8, PARP1, NFE2, VCAM1, IL1B, TF, CSF2, ABCB1, CD34,
NCAM1, CD4, BCR, CRKL, HBE1, CASP9, CDKN1A, TP53, AKT1, CXCL8, XIAP, SPTB, SELE, FN1, HSPA4, PLAU, PLG, HDAC9, B3GAT1, NFKBIA, KLF1, IL6, PLA2G4A, PRF1, C5AR1,
ITGAL, KAT5, TNFSF10, BCL2, MMP9, WT1, ITGA4, FOS, TOP1, LYN, FASLG, STAT1, MYC, TGFB1, NPRL3, BIRC5, LDB3, SRC, ALB, HSP90AA1, AIFM1, MAPK8, CDK2, ITGB3, FCER2,
ELANE, CARD17P, PLA2G1B, MSLN, CEBPE, FTH1, DIABLO, TNFRSF1A, FTL, CAT, CTSG, CD14, ITGA2B, GZMB, RARA, MYB, CCL2, KLRK1, FUT4, CD33, H3-7, STAT3, H3-3B, H3-3A, F3,
GATA2, HBZ, CDK1, LYZ, CRP, IL1A, HMBS, SEBOX, JAK2, IFNG, CD86, HLA-B, HBB, EGR1, FADD, DECR1, SOD2, CCNB1, PLAUR, ITGA5, GYPA, KLRD1, KLRC1, HRAS, CCND1,
ACOT1, CD55, RHCE, MAPK14, IMPDH1, CSF3R, HCK, HLA-A, CD79A, PTPN11, TLR4, CD36, EPOR, CD69, TNFSF9, SPN, ZBTB16, PTGS2, GYPE, IRF1, CSF1R, FCGR2A, CD59, CHMP5, CASP2,
SCARB2, NUDT3, HLA-G, SERPINB2, GATA1, CR1, GSTA4, CDKN2A, HLA-E, PTPA, BCL2L11, MMP1, IL2RA, CDKN1B, PTPRD, RHD, GSTA1, CADM1, PTPN12, MMP2, IL10, GSTA2, IL3, CCR5, TADA1,
SP1, HSF1, GSTA3, HSF2, ALAS2, EDRF1, B2M, PML, ZNF266, MPO, LTF, CD44, MTOR, HBQ1, SCARB1, TERT, BECN1, CD19, MUCL1, TIMP1, CD58, GRB2, IL4, CCL3, PLCG1,
GFI1B, UGCG, CCNA1, LTA, PLAT, TBP, LAMP1, CHEK1, ITGB2, RUNX1, PTPN3, TREM1, SPHK1, DCK, BSG, CD38, SMPD2, CDK4, STAT2, CD80, SPTA1, ACTB, HLA-C, HDAC1, ACTG1,
CRLF3, TXN, SERPINB1, YY1, BIRC2, TOP2B, VEGFA, ABCG2, SYK, ERVW-1, CCDC12, ERMAP, RHAG, APAF1, SELP, TAT, GAPDH, ZNF75CP, FECH, HDAC6, DNMT3B, PRAME, GFI1, GZMA, FGR,
CACNA2D4, TAL1, CDC25C, STAT5A, TRIM22, SPI1, HSPA8, PRTN3, HBD, TOP3A, BIRC3, GNLY, CDA, TLR2, CD68, ANXA1, ENO2, ZNF75A, NCR1, PTEN, KLF3, MAF, EIF2S1, DNMT1, PLA2G2A,
NSUN5P2, MIR210, PRKDC, CD226, SATB1, CD81, EIF2AK1, IFNB1, H4C12, H4C6, H4C15, H4C1, H4C8, H4C3, H4C11, H4C9, H4C4, H4C5, H4C2, PTPRO, H4C14, H4C13, H4C16, HMOX1, NUP88,
WT1-AS, CP, POLD2, NUCLEOLIN, GSTP1, PLSCR1, SKP2, TFCP2, CD46, CD83, CD9, CTSD, PDE4A, ODC1, GLB1, FES, IL15, TMED5, IMPDH2, TNFRSF1B, IRF2, IFNA2, NAT14, FPR1, CXCL10,
EBAG9, MBTPS1, MXI1, REL, ICAM3, ZNF16, CELA3B, ICAM2, MAP3K20, MS4A7, VDR, CCR1, RELA, CD47, ATM, NEU3, ENO1, DAP, LTC4S, KRAS, CREB1, BCAM, EGFR, CD7, MACROD1,
PDCD4, PDGFB, CALM3, CALM2, RPS6KB1, LYL1, CALM1, LY6G6E, CDC25A, HEMGN, PDCD5, SRGN, FLT3, ABCC1, SLC29A1, DAB2, MICA, NLRP4, NR3C1, IER3IP1, MNDA, PPARG, RNF7, ACKR1, MYO18A,
MTURN, ITGA8, CD5, LMO2, TIMP2, MEIS1, CLCA4, LGALS7, IL18, ZHX2, HOXB2, ANPEP, KIR2DL2, HBA1, NDRG2, GLIS2, MAPK3, VIRMA, PCBP2, JUND, KIR3DL1, KLF11, DOK2, C3AR1, HBA2,
NPM1, CTSB, CILK1, KLF10, LY96, NRAS, HMGB1, CKLF, CCNT1, PCLAF, CTRL, CLCA2, TRADD, SIRT1, SELPLG, CLCA1, ITGA2, ALOX5, LAMP2, CBL, HIF1A, CCR7, CFLAR, TYMP, ALPP,
IGHV3-30, NCR2, CD40, MECOM, C1R, INS, CBFA2T3, ALPG, DEK, ALPL, RARS1, APEH, F2R, ULBP2, H2AX, CXCL12, APOB, CTSS, CTDSPL2, RB1, JAK1, MGAM, IL6R, IRF9, RAC1,
KLRC2, CD93, BCL11A, MMP8, GC, SREK1, NDRG1, GSN, PLA2G10, GPX1, LY6G5C, ABCC3, CCR2, SLC48A1, CALR, INSR, SERPINE1, PHF23, CDK6, SOCS3, LPO, NOTCH1, MAPK9, CCL13, KEL,
ULBP1, GPX5, LCK, SELL, GPX4, KLKB1, PAEP, DNTT, EIF3A, ADAM17, GNG10, FUT7, HDAC3, AQP1, HSPD1, C3, ERV3-1, PCNA, DDX12P, CRK, AHSP, DDIT4L, PTGDS, ACP3, ZNF45,
FCGR1CP, MLLT10, C18orf54, CDC37, CDC25B, ASNS, NFE2L2, CST7, POLDIP3, TLR3, MIR17, CXCR2, STAT5B, SUZ12, FGF2, HDAC2, KMT2A, C19orf48P, PRMT1, CD40LG, SLC11A1, GPLD1, LY6G6C, SERPINF2, FYN,
ETS1, CTSH, PCBP1, RAC3, CCND2, TLR1, DNAH8, EIF2AK3, HADHA, CD177, ASRGL1, EZH2, MIR22, NMT2, RNASEH2A, DNMT3A, ATF2, TNFSF13B, CASP7, LGALS4, CD276, HOXA10, PNPLA2, OAT, KAT2B,
CCND3, C1S, MGAT4C, TGFB2, MKRN2, MAP2K3, PEF1, PPP1CC, SNX25, PRDM11, CPA6, BTK, HRH2, CSNK2A1, ZCRB1, GRWD1, LSP1, AK6, CPB1, GASK1B, TFR2, AIRE, TYMS, MIR21, SLC4A1,
VAV1, H2BC26, H2BC18, ZSCAN1, DPAGT1, MYEOV, THBS1, H2BC9, RAB5B, IRF8, H2BC5, DNAJB1, MRC1, TUBA1A, TYK2, TESC, SNRPB2, IL1RN, CXCL6, CUEDC2, CASP6, MAFB, H2BC1, SRP19, MX1,
GSTA5, F2, PRAM1, TSPO, UBASH3B, P2RY2, ECI1, CCN3, DNAJC2, NUP98, HOXB6, ZNF367, STAC, H2BC7, PTPRU, H2BC4, WDR76, GPR4, NOS2, STMN1, MYADM, PGM1, IDH2, ZNF324, MAPKAPK2,
RMDN2, FUT1, PRDX5, HDAC4, CEBPB, THBD, H1-2, ZBTB24, ABL2, ERCC1, BRAP, ABCB7, CTSZ, RALBP1, HBS1L, GLO1, IRAK2, ITGB1, HSPA6, MMP10, FERMT3, TLR9, F10, CAMP, TIMM9,
FCHSD2, CSN1S1, ZNF263, KRT19, E2F1, MVP, PRDM2, BCL6B, HTRA2, ATG5, IFNA17, HAMP, NCF1C, TNFRSF10B, CD63, PFDN2, CST9, SDHAF2, CIAPIN1, ABCB6, IFNA21, GSTM3, PUS3, PTGS1, ALCAM,
DDIT4, CDK9, GPER1, MAP2K1, ARPP19, FOSL1, GHDC, CD2, PRNT, SRI, DDIT3, ZNF304, KNG1, CMTM8, MIR221, PIGA, CCL15, PICALM, EIF3G, TFAP2A, NCF1, MZF1, MORC3, MAN2B2, CTCF,
PLA2G6, RPAP3, SUPT16H, RELB, TIMM10, CERS1, XBP1, EIF4E, KIR2DL1, HNRNPH3, DDX10, RBPJ, DAPK2, MDM2, MGAT3, LOX, TAL2, MRAP, NELFCD, MUC21, KLF13, RAC2, IKBKB, MYBL2, VSIR,
IGF1, CAST, CCL3L1, DTYMK, CIB1, AXL, NOS3, MYCBP, ZFPM1, CASP4, POU2F1, PTPN13, PTGER4, BAG1, SNX19, CPOX, FYB1, ALDH8A1, PTAFR, APOE, CDC42, IGFBP7, CIITA, ALAS1, ATG9B,
MNX1, BCL6, HSPA1B, GADD45A, ACYP1, TRIM24, HBEGF, HBG1, MS4A3, EPO, KLF2, TNS1, M6PR, ACYP2, NUP214, CREBBP, AHCY, RETN, ETNK2, DHFR, CAB39L, CD300LF, RPS19, ALDH3B2, ESR1,
AKR1B1, CYP1A1, FLT1, SERPINC1, SLC7A13, PARVG, KIR2DL3, PTPN9, GET1, IL21, ANKHD1, PRMT5, XAF1, NAGPA, MIR212, LIG4, EIF4G1, TLR10, KLF8, ACE, EIF4EBP1, PXN, PRDX4, IFI16, MARS1,
CASP10, GPR176, TFPI2, ZMAT3, ATG7, PLK1, CD37, RCC1, PTPRC, SMPD1, ASH2L, HNRNPK, CXCR4, LIN52, NQO2, HPGDS, SF3B1, AKR1C3, LBP, HDAC8, PDE7B, PPIL2, STX10, SRRM2, NEU2,
RPL7, CSF3, SERPINA5, MECP2, FGFR1, AHR, NCF2, LDHA, ESAM, TERF1, MS4A1, PPP6C, LIN37, PTS, FBXW7, PRSS3, MNT, HOXA9, MX2, CD82, BEX2, CD200, RARB, CFP, FCN2,
PPP2CA, OSM, IGF2, ADAM15, MTMR12, HSPA1A, RETREG1, GUSB, RPL13A, PPP5C, PTPN6, PPP3CC, PDE4C, F12, ZNF501, ZNF763, ZNF629, IDO1, TOM1, COL18A1, CD302, CTSC, PPP2CB, PPP2R5E, C1QBP,
C5, HOXA11, IGKV3-20, PBXIP1, ZNF569, SF3B2, CAPN2, BEX1, MMP7, AKR1C1, MYLK, SHB, WEE1, DDX43, CCL4, SERPINB10, EPB42, RPSA, LGALS3, DLK1, FAAH, SDC2, RBMS1, PPARA, ZNF12,
PPEF1, MGAT5, TDG, ZNF160, CCNE2, PDE4D, BMI1, DR1, ZNF44, RO60, FCGR2B, PPP1CB, CFH, MYD88, CD151, IL24, PCSK7, KLRB1, CDKN2B, ETV7, EIF4EBP2, ENDOG, HP
